# intracranial berry aneurysm 12

Organism: Xenopus tropicalis
Source: Alliance of Genome Resources disease annotations
Evidence codes: IEA electronic annotation

An intracranial berry aneurysm that is characterized by rupture of an intracranial aneurysm, an outpouching or sac-like widening of a cerebral artery, leads to a subarachnoid hemorrhage, a sudden-onset disease that can lead to severe disability and death and that has material basis in heterozygous mutation in the THSD1 gene on chromosome 13q14.

Associated genes (1):
- thsd1 (thrombospondin type 1 domain containing 1): implicated via orthology, IEA based on THSD1 (Hsa)

Identifier: DOID:0080975
Synonyms: ANIB12
Parent terms: is a intracranial berry aneurysm
